Organism: Mus musculus
Source: TFLink, small-scale evidence

Targets (2):
- Myod1 (myogenic differentiation 1): inferred by curator [TRRUST]; PMID 9671483, 29087512
- Myog (myogenin): inferred by curator [TRRUST]; PMID 9671483, 29087512

Transcription factor: Gpihbp1 (GPI-anchored HDL-binding protein 1)
